# DYNLT1

Organism: Homo sapiens
Source: miEAA, NPInter mature

microRNAs (15):
- hsa-miR-484
- hsa-miR-759
- hsa-miR-205-3p
- hsa-miR-3065-3p
- hsa-miR-29a-3p
- hsa-miR-500a-3p
- hsa-miR-326
- hsa-miR-454-3p
- hsa-miR-29b-2-5p
- hsa-miR-1205
- hsa-miR-98-5p
- hsa-miR-377-3p
- hsa-miR-29c-3p
- hsa-miR-513a-3p
- hsa-miR-15b-3p
